mitochondrial double-strand break repair via homologous recombination
Danio rerio, Gene Ontology annotations

The repair of a double-strand break in mitochondrial DNA in which the broken DNA molecule is repaired using homologous sequences.

Identifier: GO:0097552
Synonyms: mtDSB repair via homologous recombination
Parent terms: is a recombinational repair; is a mitochondrial double-strand break repair
Aspect: biological process
Evidence codes: IBA biological aspect of ancestor

Genes annotated directly (1):
- mre11a (MRE11 homolog A, double strand break repair nuclease): involved in, IBA
